GO term: extracellular membrane-bounded organelle
Species: Canis lupus familiaris
Database: Gene Ontology annotations
Description: Organized structure of distinctive morphology and function, bounded by a lipid bilayer membrane and occurring outside the cell.
Identifier: GO:0065010
Synonyms: extracellular membrane-enclosed organelle
Parent terms: is a membrane-bounded organelle; is a extracellular organelle
Child terms with annotated genes: extracellular vesicle (107)
Aspect: cellular component
Evidence codes: IEA electronic annotation

Genes annotated directly (1):
- ALPL (alkaline phosphatase, biomineralization associated): located in, IEA

Further genes annotated to more specific terms (107):
A0A8I3N5L4, ABCB6, ACE, ADAM15, AGO2, AHNAK, ANPEP, ANXA1, AP3B1, APOA1, APOA4, APOA5, APOE, AQP1, AQP2, ARRDC1, ARRDC4, BAG6, BHMT, BPIFA2, BPIFB1, C11orf52, C2, C8G, CD22,
CD47, CD63, CD70, CD86, CD9, CFAP70, CFB, CLTC, CLTCL1, CLTRN, CST6, CUBN, EGF, ELAPOR1, EPCIP, ERMN, FASLG, FN1, GARS1, GGT6, GPRC5A, GPRC5B, GPRC5C, GPRC5D, HAS2,
HEXD, HNRNPA2B1, ITGA2B, ITM2B, ITM2C, KCNMA1, LOC119877882, LOC119881359, LOC474938, MAN1A1, MAN1A2, MAN1C1, MB, MXRA5, MYOC, NAGLU, NSUN2, NUCB1, NUCB2, PGK2, PHOSPHO1, PKD2, PKHD1, PLAA, PMEL,
PRELP, PROM1, PROM2, PRR27, PWWP3B, QSOX1, RAB11A, RAP2B, S100A12, S100A9, S100P, SCNN1A, SCNN1B, SCNN1G, SERPINA5, SERPINE1, SLC11A2, SLC12A3, SLC26A4, SLC30A3, SLC5A12, SLC5A5, SLC5A8, SLC9A3, SNX18,
SRI, TAB3, TKT, TMEM98, TSG101, VASN, XPNPEP2
